Gene set: AngiopoietinR -> AP-1 Signaling
Species: Homo sapiens
Database: Enrichr library Elsevier Pathway Collection
Set type: genes taking part in a curated pathway
Resource: http://www.transgene.ru/disease-pathways/

Genes (31):
ANGPT1, ANGPT2, CDC42, FOS, ITPR1, JUN, MAP2K1, MAP2K2, MAP2K3, MAP2K4, MAP2K6, MAP2K7, MAP3K1, MAP3K11, MAPK1, MAPK10, MAPK14, MAPK3, MAPK8, MAPK9, PAK1, PDPK1, PLCG1, PTK2B, RAC1,
RAF1, RASGRF1, RASGRP1, SRC, TEK, VAV2
